# Refractive Errors

Organism: Homo sapiens
Source: DisGeNET, all sources
Class: Disease or Syndrome

Score 0.3 or more (3):
RASGRF1, GJD2, ACTC1

Score 0.1 to 0.3 (19):
- RBFOX1 (RNA binding fox-1 homolog 1)
- ZMAT4 (zinc finger matrin-type 4)
- SHISA6 (shisa family member 6)
- CACNA1D (calcium voltage-gated channel subunit alpha1 D)
- CHRNG (cholinergic receptor nicotinic gamma subunit)
- GRIA4 (glutamate ionotropic receptor AMPA type subunit 4)
- LAMA2 (laminin subunit alpha 2)
- MYO1D (myosin ID)
- PCCA (propionyl-CoA carboxylase subunit alpha)
- PTPRR (protein tyrosine phosphatase receptor type R)
- RDH5 (retinol dehydrogenase 5)
- RORB (RAR related orphan receptor B)
- TJP2 (tight junction protein 2)
- CHDH (choline dehydrogenase)
- CNDP2 (carnosine dipeptidase 2)
- KCNQ5 (potassium voltage-gated channel subfamily Q member 5)
- C14orf39 (chromosome 14 open reading frame 39)
- ANKRD34C-AS1 (ANKRD34C antisense RNA 1)
- LINC00989 (long independently transcribed non-coding RNA 989)

Score below 0.1, mostly text-mined (49):
HGF, PAX6, PLXNA2, PRSS56, AAVS1, APC, APLP2, AXL, PLK3, CTNNB1, DNAH9, ERG, GRM6, LRP2, MET, MMP2, MMP3, MMP9, MYOC, MYP2, NRL, SERPINI2, MAP2K1, RHO, RS1,
SFRP1, SOX2, AURKA, TIMP1, TIMP2, PHLDA2, VIPR2, WNT2B, FZD5, SLC14A2, HERC2, ECEL1, TOX, WDHD1, DKK1, B3GAT3, VANGL2, SLC38A1, ARID2, MT1DP, HCP5B, SMIM10L2A, ZC3H11B, SMIM10L2B

UMLS: C0034951
